# 2p14p15 microdeletion syndrome

Organism: Homo sapiens
Source: Orphanet rare diseases and associated genes

Associated genes (2):
- RAB1A (RAB1A, member RAS oncogene family): role in the phenotype, PMID:35134569
- ACTR2 (actin related protein 2): role in the phenotype, PMID:35134569

Identifier: ORPHA:717830
Parent terms: is a Partial deletion of the short arm of chromosome 2 syndrome; is a Multiple congenital anomalies/dysmorphic syndrome-intellectual disability; is a Genetic multiple congenital anomalies/dysmorphic syndrome-intellectual disability
